18614019-TableS4d
Mus musculus, Enrichr library GeneSigDB

Study: PMID:18614019
Set type: gene signatures transcribed from tables of published papers
Resource: https://pubmed.ncbi.nlm.nih.gov/22110038/

Genes (864):
Pgcka1, Rgcc, Inhca, Plet1, 1700010D01Rik, 1700013H16Rik, H2bw2, Nat8f4, Cimip1, Ppp1r2-ps7, 1700024G13Rik, Fam229b, Cfap161, Spaca9, Ndufb11b, Cimip4, 1700063H04Rik, Sertad4b, Dema1, Mzb1, Vstm5, Cysrt1, 2310034G01Rik, Pex39, Cep57l1,
2410137M14Rik, 2510046G10Rik, Pdzph1, Cmss1, 2810416G20Rik, Pbld2, Arhgef26, Simc1, Brme1, Wdr95, 4930449E01Rik, 4930486L24Rik, 4930579C12Rik, Spdye4b, Elapor1, Dubr, Prxl2a, Smim48, Mtcl3, Trmt9b, A2m, Sp140l1, AA986860, Aass, Abca14,
Abcb9, Abcc3, Abhd3, Abra, AC034099.1, AC087891.2, AC102815.1, AC102902.2, AC107868.1, AC115748.2, AC118010.1, AC121911.1, AC123856.1, AC125090.3, AC125228.9, AC125382.1, AC126241.1, AC127230.1, AC130716.1, AC130839.1, AC133094.9, AC134533.3, AC137525.2, AC140392.1, AC151602.15,
AC153382.2, AC153912.2, AC154607.1, AC154660.1, AC158384.4, AC160982.2, AC161198.5, AC161410.1, AC165150.1, AC165367.1, AC165367.2, AC168061.1, AC168977.1, AC170751.2, AC172746.1, AC174479.3, Acbd7, Acer1, Ackr2, Ackr3, Ackr5, Acsbg1, Acss1, Actl7b, Acy3,
Adamts1, Adcy2, Adgrl3, Adh7, Adipoq, AF067061, Afp, Agbl3, Agrp, Akap13, Akr1b8, Akr1c12, Akr1c18, Akr1c19, Akr1c21, AL606916.1, AL645471.1, AL645851.1, AL669814.1, AL691472.1, AL731731.1, Alcam, Aldh1a2, Aldh1a3, Alox15,
Alox5ap, Aloxe3, Amot, Amz1, Ankrd22, Ankrd33b, Ano2, Antxr1, Anxa10, Ap1s2, Apcdd1, Apobec2, Apol6, Apol7a, Apom, Aqp3, Arg2, Arhgdib, Arl4d, Arrdc5, Asb12, Asgr2, Asprv1, Atf2, Atp12a,
Atp13a4, Atp6v1c2, Atpsckmt, Axin2, B3galt5, Baiap2, BC006779, BC013712, BC016201, BC018465, BC020535, BC032203, BC051019, BC057022, BC061237, Bcl2l14, Bcl2l15, Bcorl1, Bdnf, Bicc1, DBC1, Bst1, Btbd17, Sp140l2, C130073F10Rik,
C1rb, C2cd2l, C2cd4b, C3, Slc22a30, C87499, CAAA01203447.1.8274.1, Cab39, Cacna1s, Calb1, Calca, Calcoco2, Capn3, Capn6, Ca6, Card11, Casp4, Casp8, Cbln1, Ccdc126, Ccdc150, Ccdc89, Ccl25, Ccl3, Ccnd2,
Ccnl2, Ccno, Ccpg1, Ccser1, Cd34, Cd52, Cd79b, Cd96, Cdv3, Ceacam19, Cebpa, Ctf2, Cfap45, Cfap52, Cga, Cgnl1, Ch25h, Chga, Chpt1, Chrm3, Chrna7, Chst7, Cidea, Cirbp, Cited1,
Cited4, Ckmt1, Clca1, Clip4, Clp1, Clu, Cmbl, Cntnap2, Coch, Col13a1, Col16a1, Col22a1, Col26a1, Col2a1, Col5a1, Col5a3, Copg1, Cox7a1, Cox8c, Cpb2, Cpne4, Cpne5, Crct1, Crip3, Crlf2,
Crnkl1, Crtac1, Cryaa, Cryge, Cryl1, Crym, Csf2rb, Csrnp1, Csrnp2, Csrnp3, Cst7, CT009765.1, CT030687.1, CT030728.1, CT030728.6, CT485612.2, CT485612.3, Ctsc, Ctsh, Ctxn3, Cx3cl1, Cyb561d2, Cybb, Cyct, Cyp11a1,
Cyp2a4, Cyp2s1, Cyp7b1, Cypt3, D430041D05Rik, Ssu2, Dap, Dapk2, Dazl, Dcbld1, Dcc, Ddhd1, Ddit4l, Ddr2, Defa-ps1, Defa17, Defa24, Defb13, Dennd1c, Dennd4c, Dgat2, Dgkk, Dio3, Disc1, Dkk1,
Dlgap1, Dll1, Dmkn, Dmrtc1c2, Dnah2, Dnah7a, Dnajb14, Dnajb4, Dnajb9, Dock9, Dpf3, Dpp4, Dppa2, Dpysl4, Dst, Usp17lb, Duoxa2, Dusp10, Dusp28, Dync1i1, Tmem252, E2f3, Eaf2, Echdc3, Ecm2,
Edn2, Eef1d, Efcab10, Efhb, Efr3b, Ehhadh, Eif1a, Eif2s2, Elavl3, Emilin2, Enpp1, Epc1, Epm2a, Ercc4, Erg, Ergic2, Ero1b, Eva1a, Evi5l, Evx1, Exoc3l, Exoc3l2, Fam107b, Fam151a, Fam20a,
Fam3b, Fbll1, Fbln1, Fbln2, Fbp1, Fbp2, Fbxl15, Fbxo15, Fbxo2, Fbxo34, Fbxw13, Fcgbp, Fcgr2b, Fcgr3, Fcgrt, Fem1b, Fgf1, Fgf15, Fgg, Fhit, Ficd, Foxa2, Foxk1, Foxo6, Fthl17e,
Fxyd4, Fxyd5, Gabra1, Gale, Galnt12, Gast, Gata1, Gchfr, Glce, Glrx, Glrx2, Glul, Speer4a2, Drc1, Platr26, Pramel57, Msantd5f1, Obox7, Cstdc4, Gm5622, Eif1ad7, Gpat3, Gpbp1l1, Gpd1, Gpha2,
Gpr160, Gpx2, Gria3, Grifin, Grm5, Gsdma, Gsta2, Gsta3, Gtf2a1l, Gtf2b, Gtsf1, Guca1a, Gulo, H1f2, H2-Ab1, H2-Oa, H2-Q10, H2-Q2, H2-Q7, H2-T10, H2-T23, H2bc27, H2bc3, H2bc4, H2bc18,
H4c9, Hal, Hdc, H2bc22, Hkdc1, Hmgn3, Hopx, Hoxb2, Hoxd13, Hp, Hpcal4, Hspa1a, Hspb3, Id3, Ifng, Ift70b, Igfbp6, Igfbp7, Ighm, Ikzf3, Il1r2, Il1rl1, Il34, Il6ra, Ino80,
Inpp4b, Insc, Intu, Ipmk, Irx2, Isoc2b, Itpr2, Kazald1, Kcnk4, Kcnn2, Kremen1, Krt23, Krt71, Krt75, Krt79, Krtap6-5, Krtap4-13, Krtap5-4, Ksr1, Lama3, Larp6, Ldaf1, Lef1, Lgals4, Lgals7,
Lgals9, Lhpp, Lhx6, Limch1, Lin7a, Liph, MGL1, Lmod3, Lmx1a, Lonp2, Lonrf3, Lpar1, Lrpap1, Lrrc17, Lrrn2, Lrrn4, Lst1, Ltb, Ly6c2, Ly6k, Ly6a, M1ap, Macrod2, Magel2, Marchf1,
Marchf3, Marveld1, Mblac2, Mcm9, Meis2, Meox2, Mfap4, Mgll, Mgst2, Micu1, Micu2, Mlf1, Mmd2, Morn5, Mpc1, Mreg, Msln, Msra, Msx1, Msx2, Mtarc2, Muc17, Muc4, Mxd4, Mybpc3,
Myh2, Myh4, Mylpf, Myl4, Mylk2, Myo18b, Myo1a, Myo1e, Myo1f, Myo1g, Myo5b, Myom3, Naalad2, Nags, Nat8f2, Nckap1l, Ncoa1, Ndrg1, Nelfa, Neto2, Nfam1, Sapcd1, Ngfr, Ninj2, Nkain4,
Nlrp4c, Nmb, Nmnat3, Npc1l1, Nphp4, Npl, Nptx2, Npy, Nsg2, Nub1, Nudt12, Nxnl2, Oas1a, Oas1d, Oas1e, Oas1f, Obox6, Olfm3, Or5g23, Or10al4, Or1e1, Or1e30, Or1p1, Or10a5, Or6c217,
Or8b35, Or8g32, Or8b57, Oog1, Os9, P4ha2, Padi4, Padi6, Paip2b, Pax1, Pbp2, Pcdh8, Pcdh9, Pclo, Pcnx2, Pcolce2, Pdcd1, Pdgfrl, Pdlim3, Pecam1, Pemt, Pglyrp1, Pgm2l1, Pgm5, Phactr3,
Phf11, Pif1, Pigl, Pla2g4e, Pla2g7, Plac1, Plac8, Plb1, Plcd1, Plekhb2, Plekhg4, Plin5, Plk3, Pllp, Pls1, Pmaip1, Pnp2, Pole4, Popdc3, Porcn, Pramel12, Pramel6, Pramel7, Prex2, Prkch,
Prss12, Psd4, Ptgs1, Ptpn13, Ptpre, Ptpro, Pts, Pyy, Qpct, Qpctl, Rab11fip1, Rab3b, Rapgef5, Rarg, Rarres1, Rasal3, Rasgef1b, Rassf4, Rassf9, Rax, Rbmx, Rbp1, Rcsd1, Rdh1, Alyref2,
Reln, Ren1, Rexo1, Rfxap, Rgn, Rhbdl3, Rhox2e, Ric3, Rigi, Rimbp2, Rimklb, Ripk3, Ripply3, Rnd1, Rnf213, Robo1, Robo3, Robo4, Ropn1l, RP23-106C4.1, RP23-141N19.11, RP23-212C14.10, RP23-243E17.3, RP23-271B15.4, RP23-289L21.1,
RP23-290B5.9, RP23-309K20.1, RP23-33P17.7, RP23-381B19.3, RP23-3G8.1, RP23-3N21.5, RP23-53E2.3, RP24-155O13.2, RP24-175C20.1, RP24-531M17.1, Rsph14, Rxra, Rxrg, Rybp, Ryr3, S100a13, S100a14, S100a6, Sall4, Sardh, Scamp1, Scg3, Scml2, Sdc2, Sdhaf3,
Sdk1, Sdr39u1, Selenop, Sema7a, Septin12, Serpinb1a, Serpinb1c, Setd6, Sfi1, Sftpd, Sgpl1, Sh3kbp1, Skor1, Slc11a1, Slc19a3, Slc1a1, Slc23a3, Slc25a14, Slc25a31, Slc26a2, Slc30a2, Slc32a1, Slc38a5, Slc4a5, Slc4a9,
Slc51a, Slc67a1, Slc6a12, Slc6a13, Slc6a8, Slc7a8, Slco1b2, Slit2, Smc1b, Smpd3, Smpdl3b, Snai1, SNORA5, Socs1, Sord, Sox17, Sp110, Spdye4a, Speer4b, Speer4c1, Speer4cos, Spesp1, Spic, Spink2, Spns3,
Spty2d1, Spz1, Sqor, Srgn, Ssh2, St3gal1, Stfa3, Sting1, Stk31, Stk35, Stmn3, Stom, Stox1, Strip2, Sucla2, Susd3, Syce1, Sycp1, Tac4, Tacr3, Tax1bp3, Tbc1d12, Tbx21, Tfcp2, Tchh,
Tcp11l2, Tdpoz1, Tent5c, Tesc, Tesmin, Tex19.2, Tgfbi, Tgm3, Tgs1, Thbs2, Them4, Thnsl2, Thsd1, Thy1, Tle6, Tmc5, Tmed3, Tmem119, Tmem158, Tmem175, Tmem191, Tmem231, Tmem63c, Tmprss12, Tmsb15a,
Tmsb15b1, Tmx4, Tnfrsf17, Tnni1, Tnnt2, Tns1, Tpo, Tppp3, Traf5, Trak2, Tram1l1, Trem2, Treml4, Tfr2, Trh, Tsen2, Tsga8, Tspan1, Tspan17, Ttc39c, Tubb3, Tusc1, Uap1, Ube2dnl1, Ube3d,
Ucma, Uhrf2, Ulk4, Unc93a, Upb1, Upk3b, Usp17le, Usp17lc, Usp17la, Vat1l, Vav1, Vax2, Vmn1r58, Vpreb3, Wdr27, Wfdc15a, Wfdc2, Wnt6, Xpo7, Yipf2, Zbbx, Zc3hav1, Zcchc12, Zcchc17, Zcwpw1,
Zfand2a, Zfp217, Zfp352, Zfp353-ps, Zfp451, Zfp516, Zfp560, Zhx3, Zmat1, Zfp106, Zfp296, Zfp428, Zpbp2, Zscan4c
